Organism: Homo sapiens
Source: Harmonizome
Sets of proteins targeted by drugs by manual literature curation

MAOA, MAOB, SLC6A4 (Zimelidine)
AOX1, LPA, PLAT, PLG (Aminocaproic Acid)
SCN10A (Mepivacaine; A piperidinecarboxamide in which N-methylpipecolic acid and 2,6-dimethylaniline have combined to form the amide bond. It is used as a local amide-type anaesthetic. (Chemical Entities of Biological Interest Ontology, CHEBI_6759))
SLCO1B1 (SIMEPREVIR)
F2, MPO (Bivalirudin)
CYP3A43, CYP3A7 (Praziquantel; A pyrazinoisoquinoline that has formula C19H24N2O2. (Chemical Entities of Biological Interest Ontology, CHEBI_45267))
ADH1A, ADH1B, ADH1C, CAT, CYP2A6, CYP2E1 (Fomepizole; A member of the class of pyrazoles that is 1H-pyrazole substituted by a methyl group at position 4. (Chemical Entities of Biological Interest Ontology, CHEBI_5141))
LCN2 (Carboxymycobactin S; Any one of a class of alpha-amino acid ester-lactams secreted by, amongst others, Mycobacterium tuberculosis and which are both lipid- and water-soluble and act as siderophores. (Chemical Entities of Biological Interest Ontology, CHEBI_62579))
SLC22A11, SLC22A5, SLC22A6, SLC22A8 (Degraded Cephaloridine)
CES1 (N-Methylnaloxonium)
ITGA4 (CDP323)
XDH (Deferoxamine)
NFKB1, NOS2, PDE10A, PTGS1 (Triflusal)
BRAF (PLX4032)
ADRB2 ((2S)-1-(9H-Carbazol-4-yloxy)-3-(isopropylamino)propan-2-ol)
RARG (R667)
ADH1C, HRAS (Trifluoroethanol)
METAP2 (Nitroxoline)
PTGS2 (1-Phenylsulfonamide-3-Trifluoromethyl-5-Parabromophenylpyrazole)
PREP, SOD1 (S-Oxy Cysteine)
OPRD1, OPRK1, OPRM1 (Levorphanol)
RNASE1 (deoxycytidylyl-3',5'-guanosine)
PRSS1 (Crc200 (Chiron-Behring))
TNF (CYT007-TNFQb)
ADAMTS4, CXCL12, ITGA4, SERPINC1 (Tinzaparin)
IL1B (Canakinumab)
CACNA2D1, CACNA2D2 (XP13512)
ADRA1A (Ergonovine)
SERPINC1, SERPIND1 (Sulodexide)
ME2, ME3 (Tartronate)

Collection: DrugBank Drug Targets
